Set: Liver-L2-DC2
Species: Homo sapiens
Database: Enrichr library Azimuth 2023
Set type: marker genes of a cell type
Resource: https://azimuth.hubmapconsortium.org/

Genes (9):
CD1C, CLEC10A, FCER1A, HLA-DPA1, HLA-DQA1, HLA-DQB1, HLA-DRA, LST1, LYZ
